# AMH (anti-Mullerian hormone) (part 1 of 3)

Organism: Homo sapiens
Source: GTRD 20.06
Method: at least one ChIP-seq meta-cluster of the factor in the promoter, -1000 to +100 bp from the transcription start site

Bound genes (6318):
DDX59, ENSG00000229785, USP44, RARRES2P3, TEPSIN, RPS23, NFKBIZ, PIGUP1, RAB27A, ENSG00000225125, NENF, LINC02756, CORO1B, MYO6, OXSM, ENSG00000272459, PMS2P3, MORN5, ENSG00000258934, RXYLT1, ELN, DHFR2, SLC15A1, ANKRD42, RBM25,
DIRAS1, PFKFB2, OBSCN, FADS2, SLC18A1, ENSG00000229862, ENSG00000272086, CUTC, LINC01353, B4GALT6, CELF5, ENSG00000233255, UBXN8, ENSG00000264663, GAS6, ENSG00000181511, PTENP1, LGALS7B, RN7SKP52, ENSG00000257800, ENSG00000254412, C8orf88, HYKK, POLE, KPNA2,
SSRP1, GBA1, BCL6, IGHV7-81, DGAT2, ENSG00000226781, PTGFR, LINC02561, ENSG00000174840, ENSG00000218180, RPAIN, UBE2C, AC144450.1, MED10, AAAS, COX17, ENSG00000281656, ENSG00000257576, SLC30A3, RTP5, ENSG00000230658, USP54, COL4A2, TSLIG3B, C4orf36,
ENSG00000236944, FAM193B, ENSG00000220347, TMEM50A, RPL26P30, LOC101930276, KBTBD2, PTPRB, TMTC1, ENSG00000263435, ENSG00000239332, LINC02202, GAPDH, RUNDC1, LTO1, AFF3, CD99L2, CDC40, IFT172, AC118755.2, RN7SL538P, RAB5A, ENSG00000233349, ATG3, DPH5,
E2F3, VPS72, RNU5F-4P, CDC20, LCT, LRRC8D, ENSG00000228624, LRCH3, CEP76, CNNM2, AC145423.3, KRT7, ENSG00000189372, CEACAM16-AS1, PIGF, TMEM144, GPC2, MIR6880, TXNIP, IFITM1, SSU72, B3GNTL1P2, EIF3D, KCNB2, GNAZ,
ENSG00000256803, NLRP11, KIFC1, ENSG00000242634, MIR6134, XPNPEP1, ANAPC15, ENSG00000236857, PI4KB, LOC124900295, FOXP4, PHF7, ZAN, FAM13B, CMPK1P2, MANSC4, EML6, RHOQ, IPO8P1, RGS2, NUP107, C4orf33, RNU6-1170P, ENSG00000260584, MFSD11,
METTL5, FDX1, ENSG00000263729, PIGM, STAM2, NUP98, GAN, GRIK2, HOMER1, SDF2, FAM161B, ENSG00000272677, TTI1, RN7SKP6, HSD11B1, RNU6-20P, MICAL2, MPHOSPH6, ABL2, LBX2, COMMD3, HNRNPC, TTC6, MCF2L, OPRK1,
UTRN, GAS1, DEMA1, DNASE1L3, GLIPR1, ISLR2, PROCR, ZNF16, ENSG00000259676, MKKS, H2BC5, MIR7975, LINC01431, ENSG00000261831, LOC100420899, WDR5, SPIN1, RNF115, RASSF6, TRAJ57, ENSG00000236717, AC004825.2, ACTN4P1, MIR17HG, LOC101929104,
CDC34, LOC112268198, NR1H3, TTC5, WARS1, LOC100419679, TRIT1, SPPL3, DNA2, RNU6-969P, DNAI1, ENSG00000256407, ENSG00000271711, ELOCP18, TOGARAM2, AC135050.5, LINC02559, IL36RN, UBE2W, LOC124903956, BBOF1, LOC101929577, MORF4L2, ENSG00000235159, TIMM9,
H3C5P, SEMA6A, KAZN, CMTM7, ZSCAN31, MVP, ENSG00000189002, MTUS2, DANT2, ENSG00000244627, ANKRD34A, SRCIN1, SDC2, ARRDC4, AL513320.1, ARID1A, SLC22A31, ENSG00000255457, LMNB1-DT, LOC390332, DUSP12, CLASP2, LINC01497, KLK9, NMRAL1,
EXOC1L, CNPPD1, ENSG00000279140, AC074131.1, AC136475.3, IFNAR1, ZNF280D, TENT2, AC011939.2, RBMS1, RTN4, SUPT20HL1, RNF114, CENPT, PSMD14-DT, VTRNA1-2, CGRRF1, GAPDHP49, ENSG00000213592, MACF1, SERBP1, CORO1C, HCCS, RBM15, FAM133B,
AC092620.2, CCNDBP1, KDSR, AC008033.3, ENSG00000230185, SLC15A4, H3C4, ENSG00000235586, ENSG00000235354, AC147067.1, ENSG00000228144, EPC1-AS1, SFMBT1, GNB4, CD81-AS1, LINC00863, DRC3, TRIP12, ACVR2A, DAXX, TF, CBFA2T3, MARCHF7, DANCR, LINC01549,
NUP155, FOXP1, ENSG00000259238, MRPL20-AS1, AC074286.1, CXXC5, H2AJ, HCCS-DT, TOX2, SREK1IP1, DMD, MRFAP1L1, TPD52L1, LINC00629, USP12, RBPMS-AS1, NECAP1, TTLL4, LIG1, ENSG00000267184, ZNF782, ENSG00000240036, CFAP54, ARHGEF10, LY6K,
NUTM2B-AS1, MAP3K3, IFT74, LPAR6, OLR1, STAT1, RPL37A, HNRNPD, ACBD5, ITGA7, ZNF385A, ANKRD45, ENSG00000270966, SMAD7, MTHFD1L, SLFN14, ENSG00000269533, SLFNL1, ENSG00000228827, HNRNPLP1, DNAJC4, ETV5, ENSG00000254223, PDE8A, ENSG00000260101,
ODF2L, BMERB1, TMX2-CTNND1, MED13L, TZMP1, ZC3H6, AP1G1, KNTC1, TCF12, FAM13A, RPL31P23, ZNF232, ARMC7, ENSG00000282413, SLC2A6, ZNF765, AC092168.1, GNAO1, TRPV6, STAG2, IL7R, PIGK, ENSG00000232925, LINC00665, GP2,
MIR519A1, VAMP7, HILPDA-AS1, ST6GALNAC6-1, LOC124906142, ENSG00000258897, AC078802.1, AL512488.1, PIM2, AC079305.1, PAQR3, FAM174A-DT, ERGIC2, AC120498.9, LNPK, CIAPIN1, EPC2, RAB30-DT, RTF2, SLC12A6, DSG3, HIPK1, RNU6-627P, RPL6P21, TP53RK,
PDCD1, LOC124900271, DLEU1-AS1, RNF125, ENSG00000259088, CAPRIN1, OGDH, AHCYL2, SNORA26, ENSG00000249051, DHX36, LOC124901619, SOCS2-AS1, MFSD1, MCM10, ZKSCAN8, ENSG00000249347, BUB1, CACUL1, ENSG00000229241, AL096701.3, NR1H2, ODR4, TUBGCP5, ENSG00000259738,
AL731577.2, ENSG00000248626, PPA1, SEC24C, ZNF565, MADD, PTGES2, TRMT61B, PLEKHM1, SMC1A, PSTK, NAV3, ENSG00000251435, TOPORS, LOC107984588, EP400, LSM11, DPYS, PRKAB2, PCLAF, RAB4A, ENSG00000237530, U62631.1, CFAP20DC, CXXC5-AS1,
HNRNPA1, ENSG00000273184, OGA, NLRC5, RPS2P17, ENSG00000267654, CXCL2, C2orf42, AC022929.1, AC009996.1, AIFM1P1, EMG1-1, PLEKHA7, COLGALT1, ST8SIA1, RGSL1, OSBPL9, C2CD3, KANSL1, MIR6818, SON, ZNF224, RPL23AP33, ENSG00000223653, STK17B,
MBNL3, MIR4636, ANKRD27, LUC7L, TXNDC11, ENSG00000224032, PSD3, TAF1, ZNF8-DT, LINC00581, INTS12, AC093607.1, PRXL2A, CELF2-AS2, TNRC6A, ENSG00000231154, ENSG00000269921, RN7SKP216, RHPN1-AS1, ARHGDIA, KLHL20, ENSG00000229204, MIR4639, YIPF3, IWS1,
KBTBD11-OT1, DHX8, DNAJC6, ENSG00000251483, STXBP5-AS1, TCTN1, C17orf75, ENSG00000279901, TAGLN2, CFAP20, UBA6-DT, RNF141, LOC124903031, STYK1, ENSG00000226944, MIR4638, SGF29, RGS9, ENSG00000248925, CELA3B, ATP5PO, ST7L, MRNIP, DPY19L4P2, SLCO2B1,
ENSG00000259929, EFTUD2, ENSG00000258107, H3P18, MFFP3, RPL31, ZNF571, ENSG00000169084, ADRM1, RPL26L1-AS1, NSG2, ZNF587, IMPDH1P10, PRPSAP1, CD46, ENSG00000233908, ALMS1P1, MYL6B-AS1, MPC2, TVP23C, FDFT1, TCAIM, C9orf163, EIF4ENIF1, LINC00472,
CHID1, INPP4B, RNA5SP269, CNOT4, CYP19A1, PLEKHA1, MAST4, NUBPL, ARID2, KIF26B, RNU6-117P, DLC1, KCNIP4, ENSG00000253383, ZNF717, OBSCN-AS1, MGST3, LINC02259, ENSG00000270620, SDAD1P1, FAM219A, ENSG00000267681, HP1BP3, ATP8B1-AS1, PIGX,
RBBP4, ACTB, IDH3A, KCNT1, NOSIP, ENSG00000245904, ENSG00000223751, ENSG00000118990, CD99P1, FAM149DP, ENSG00000225739, AC012363.1, POLG, AC012358.1, ENSG00000268107, RNF103, DEFB121, AC103952.1, ENSG00000235013, HELQ, ZNF266, ZNF875, ENSG00000278650, G2E3-AS1, LIN37,
RPL41, SNORC, AC068790.4, RNU7-27P, ENSG00000278922, AR, DDX46, AC027097.2, AL389889.1, RN7SKP103, FBXL5, SMPD1, LOC100420800, SPATA1, TMED1, ZGPAT, AC104794.5, MAP3K4, TRAPPC11, RGS22, RTRAF, RN7SKP116, PLA2G1B, GLB1L, SH2D5,
NSUN3, RETSAT, AC010168.2, AC010266.1, WHAMM, AC019254.1, ENSG00000270111, MAT2A, PTGES3, LOC105376060, TMEM71, RBM22P4, ENSG00000274775, KATNBL1, NOS2, GGPS1, RN7SKP76, DLGAP5, SQSTM1, NAPGP1, RPL39, SPECC1, EOLA2, NADK2, ENSG00000234206,
TRAF7, KRTAP9-9, IGHVIII-76-1, CREB3L2, ARHGAP8, ENSG00000262728, HSPD1, ENSG00000251440, LAMB1, POM121L13P, SGO2, CD320, ALDH1L1-AS2, ENSG00000264538, HOXC9, NPTX2, RPS29P22, MGAT1, SUN2, TRIM11, RPL36A-HNRNPH2, TUBB3, UQCC4, RNF38, DDX55,
CYSRT1, LOC100421658, CCNF, ENSG00000227205, BLOC1S1, BORCS7, MYO16, ENSG00000149557, AF038458.2, FAAH, B9D1, RAG1, ENSG00000250174, HIVEP1, ARHGAP11A, TUT4, ETV6, LINC02762, LINC01234, ENSG00000224505, A2M-AS1, MNT, EIF4A3, USP43, AP002360.2,
LINC02831, EEF1G, RYR3, TRIM33, ILK, SLC35F3, ENSG00000213959, ENSG00000232756, TRIML2, LOC107986178, DCSTAMP, ITGB4, TMEM131L, NSD3, MUCL3, ALG14, SENP1, TBC1D14, PSMD14, PHF21A, FAM228B, HEG1, DNAJC13, RAPGEF5, ENSG00000223508,
AGER, GAL, OR7A11P, AC026470.3, TARID, ENSG00000277602, ZNF490, NENFP3, ALG10, ARHGEF12, HAPLN4, LINC02798, ATP11B, RCC1, ENSG00000256632, AL023806.1, SMAP1, ENSG00000226057, DAAM1, AL583859.1, MAPK8IP2, ACSBG2, HNRNPA3, LOC105377203, SYNJ2BP-COX16,
EML5, PTOV1, MIR3180-4, UBE2Q2P2, CDKAL1, YEATS4, COMMD3-BMI1, PKHD1L1, AL136360.2, AL604028.1, RNU1-1, TLE1-DT, ENSG00000272645, SLC25A40, PABIR2, DZIP1L, AP000640.1, KIN, CDCA3, LOC124900555, BRWD1P3, ENSG00000260565, ADGRE5, TMPO, RPL15,
ENSG00000226314, RICTOR, HPGD, CCDC77, WDR82, STON2, DNHD1, ATP7B, ANKHD1, TRIM23, HNRNPAB, OR55B1P, ZFAND2A, DDX24, APBB2, AC019197.1, ENSG00000164393, ENSG00000251276, RPL27AP4, LRRC51, ENSG00000280331, ENSG00000226767, ENSG00000227799, ENSG00000179967, OSTC,
ZNF704, DAGLB, PIK3C2B, RNU6-148P, SNORD56B, AP001099.1, DNAJC24, SMG6, SHISAL2A, TPRKB, HUNK, LINC01844, KIF27, TMEM72, ST13, NDC1, MIR3936HG, RNF157-AS1, EAPP, RIMKLB, LINC02833, ACTA2, ALS2, ARHGAP5, ENSG00000251234,
GOLM2, APBA2, SULT2B1, MARK2P18, HEMK2, PPARD, HOOK3, ENSG00000179038, GPR20, EFCAB11, AP3M1, ENSG00000254363, TLCD4, ZNF236, DCN, LINC01260, LOC124900268, POM121, MKX, RDH10, MAPK6, ENSG00000279809, CFAP119, PIGA, CUX1,
ZEB1, PISD, RN7SL535P, RN7SL431P, ENSG00000169093, ENSG00000260729, MIR513A2, ENSG00000271298, RHBDD3, SHANK2, MTMR9, TATDN3, FGFR3P2, PIGL, PRELID2, RNU6-354P, FCRLB, ARRB1, ZNF827, S100PBP, TMEM186, KCTD5, GRID1, SCUBE2, WRNIP1,
ENSG00000233467, LOC101928053, ZDHHC6, AHI1, SERPINI1, CLASRP, ELAC2, LOC124904441, AC017006.1, ENSG00000255198, ENSG00000282836, ENSG00000280308, HOXD1, AL133368.2, ZNF419, RETREG2, SNCA, AFTPH, RN7SL675P, SH2D6, ENSG00000103472, SVOP, COPG2, PXMP2, ENSG00000260404,
KIAA0040, SH2D4A, ENSG00000234692, TXNDC12, TMEM52B, ENSG00000218986, GXYLT1, MELTF, KCNA7, GSTCD, CCDC90B, ENSG00000219797, LPP-AS2, NAGK, GABRG1, ANKRD49, RPS29, LINC01399, SCML1, ENSG00000228791, AC113607.1, SNHG15, NDUFA9, ADD3-AS1, FOCAD,
ENSG00000228848, LOC100419704, GSTZ1, ABCB5, ENSG00000231386, AKT1, NUB1, ENSG00000272081, ENSG00000280067, DMRTA1, RAD51B, MYO3B-AS1, HSPA4, AC104316.2, ZBTB33, CAPS2, ENSG00000231655, SCO1, ALG5, BAG1, RN7SL300P, ATAD5, SH3BP4, PTPRD, RNU6-193P,
COG4, RN7SL510P, ENSG00000218617, SNHG3, PPP1R1C, TRMT61A, GTF3C3, TSPAN10, SNTG2, EXOSC8, ENSG00000256950, ENSG00000229367, AC092162.2, SH3RF2, CRYGC, ATP6V1E2, TPRG1L, LINC02210-CRHR1, SETD9, ISY1, ZNF322, GNL3, PTGER4, RYR2, ABCB8,
ENSG00000273596, B3GALT9, MNAT1, CNOT1, SCRG1, CLDN11, PRRT3-AS1, GTF2H5, HIST1H3C, KCTD21-AS1, IL34, RNU6-1339P, RNU6-1095P, GALNT17, CHD1, SIDT2, AC137630.3, C1QTNF7, ENSG00000248448, NIFK, MIR5087, ELP5, PLCH1, GORASP1, BIRC6,
RPL23AP77, CCL19, ENSG00000279123, PHACTR4, RBMXL1, RANGAP1, TRAV3, RRAGC-DT, AL591167.1, WBP2NL, ENSG00000236281, MYO7A, PGBD5, ZNF213, ENSG00000278077, ENSG00000234373, KLB, ENSG00000237227, OAT, KCNV1, GNAL, CNNM3, CD300LG, CDH26, ZDHHC11B,
PHC1, ENSG00000231976, DMTF1-AS1, RNA5SP207, GPHRB, DHRS3, ZC3H7A, ZNF649-AS1, HIKESHI, AKAP10, CORO2A, LETM1, AC015987.1, ZSCAN9, TM2D3, MDC1, EFNB2, CTNNBIP1, RPL17-C18orf32, RNY3P7, GANC, RAB30, NDUFA8, ILF2, ZFHX4-AS1,
MTND4LP7, LINC00517, FBN3, ENSG00000245468, CPLANE2, LINC02863, LRRC57, LOC105370787, UNC93A, EZR, NFIA, ZRANB3, AC092611.3, SCAANT1, CCDC144NL, UGP2, RRS1-DT, SF3B4, ENSG00000255763, ENSG00000253049, ZNF596, R3HDM2-DT, ENSG00000241723, SREK1, AL359878.1,
LOC105374235, RPL23AP78, PAX1, ZNF20, RARA, SDR16C6P, ENSG00000253541, FAM162A, RNPC3-DT, MTMR3, ATP6AP2, CUEDC1, GRIN2A, ENSG00000274295, RCBTB1, ADCK1, PPP4R4, LTBP3, LOC100507053, STRADB, SLC25A48, AC079790.1, AF131216.4, C21orf58, RASSF2,
ENSG00000203761, ENSG00000274879, MIR5683, RBM39, WDR36, CAMKK1, NSUN2, TLCD4-RWDD3, SSR3, MIR3127, LINC01973, SPCS3, MAPK6-DT, ARSB, ENSG00000259060, STK3, ACOT6, HSPE1, NDUFB6, ENSG00000271200, HSD11B1L, RNU6-982P, MEF2C-AS1, LONP1, PRKCH,
HNRNPH2, AGGF1, CCDC162P, HOXA1, OPALIN, SNORD114-31, RNF14P3, TMEM156, KIFAP3, RNU6-925P, AC080075.1, ATAD3B, MRGPRD, FTO, ITGB8-AS1, ENSG00000262352, TRGV3, ENSG00000242176, MPP1, EBLN1, AL161645.1, NUP214, GGA1, PALS2, MINDY2,
OGT, SNX30, ENSG00000267140, TARBP2, GSDME, ENSG00000248415, ENSG00000270316, LRRFIP2, CLCN3, ENSG00000267312, TUBB4BP1, NRK, SAR1B, REV3L, ANXA4, CFAP44, CCDC186, VILL, ELF2, MNDA, WTAP, NIT1, AL160291.1, CDK5RAP2, RBBP4P2,
ZNF385D-AS1, HAUS3, GPR85, CATSPER2P1, RNU6-1045P, SLITRK1, NVL, NPC1, RARS1, TRIM39, ENSG00000255663, RNF170, MANF, ENSG00000204528, TTC4, ENSG00000225880, HNF4A-AS1, ENSG00000257319, SNTB1, LPCAT2, RBKS, ADH5, ZNF599, NR2F1, IGSF5,
AMPD3, ENSG00000236030, UQCR10, SH3KBP1, RALBP1, DST, DUSP11, C1QTNF12, ENSG00000203804, ENSG00000256779, KLHL9, RNU6-776P, ZFHX2, MYO1D, LOC124905170, LILRB3, CTPS1, ENSG00000231770, LYRM4, UROS, NAA25, ABCF2, CBLB, ENSG00000260382, RPL21P97,
ENSG00000229926, UBE2R2, LOC100420424, SVIL, ENSG00000227779, ENSG00000256035, RN7SL505P, TRMO, PAAF1, CRKL, RNVU1-31, ENSG00000273571, TEKT5, SDAD1-AS1, ENSG00000260735, LINC01163, HAUS5, AC025437.3, DPPA5P2, SCAP, MTARC1, COX5B, CACNA1A, EXO5, RPP25L,
RN7SL862P, LINC02609, CTDSP2, FAM221B, AL080276.2, TRAF3IP2-AS1, GIHCG, LRRC28, C3orf86P, FAT3, ENSG00000213579, MAGOHB, TPX2, ENSG00000279957, ENSG00000228572, KIAA0586, CALM1, CHRNB4, QSOX1, JUND, GVQW3, EFHB, ENSG00000244556, DGCR2, NXN,
CREBRF, PRAF2, TASOR, DENND4C, TDP1, RBM4, SENP8, ENSG00000279423, UEVLD, ZNF23, MBTPS1, PPP1R12A, SF3A2, WDFY3, AC130895.1, RASGEF1B, BCL10, RBM7, NEIL3, IL20RB, SPIRE1, CHMP7, NELFE, LINC03007, GPR171,
AL133243.2, XXYLT1, AC091564.2, CNPY3, HNRNPUL2, RNU6-205P, ZNF134, ENSG00000258655, FBXO9, LOC124904546, FOXE1, ENSG00000223746, FZD9, MKLN1, ENSG00000152926, NEK9, LOX, COG7, PEX1, MIR4665, SEC22B, CCT8, CPLANE1, DUX4L37, PHLDB1,
VPS8, ENSG00000259285, ITPKC, PIK3AP1, HLA-L, CDH15, NDRG1, AHI1-DT, BCR, ZSWIM5, CAGE1, AC073651.1, PHAF1, ENSG00000234562, STK11IP, PDK1P1, BTG2, GLS2, NT5DC4, SPAG5, RNU4ATAC18P, SLC6A2, RNH1, COQ10B, RABL3,
SLC47A1, BHLHE40-AS1, COASY, BLK, PTPN4, NEMF, CLN8-AS1, IGSF9B, EPC1, DPH7, ZCCHC14, TIMM22, RNA5SP150, ZEB2, SMC2, ENSG00000259363, CTSF, GOLT1A, WDR75, SGTA, JPX, ENSG00000200966, PRR12, INTS13, ENSG00000233480,
DNAJC27-AS1, ZNF232-AS1, FARS2, ADM, TRAJ7, ZNF440, NUP88, CDYL2, ENSG00000156273, RPUSD4, MRPS18C, LRRC8A, AL356019.1, ENSG00000273249, AC034102.3, ENSG00000213104, KSR1, KIFC3, PGM2L1, GNE, KRT19P1, PUS10, EMC3, CSRNP3, WDR11-DT,
SCAI, BOLA1, RNU6-1332P, NPM1P52, ENSG00000224416, ENSG00000257119, CKMT2-AS1, LOC127814295, PBX2, ZFAND2A-DT, TFB1M, CORO1A, SDHAP1, CEP95, CHORDC1, IGHVII-51-2, FAM120A, KIF13B, RNU6-466P, KCTD10, PIGV, TRAPPC9, PELI3, ENSG00000225807, PARP12,
TAMM41, PEX13, AL592494.1, ATXN2, PAPPA, MIR4430, SNORA74D, TRPC4AP, SH3PXD2B, G3BP1, ENSG00000272195, RN7SKP227, IL4R, ENSG00000267228, TSC22D1, AC079171.1, TLE1, LINC01231, STAT3, TNFRSF10C, EEF1A2, IMMP1L, DNAH6, HLFP1, MIR4290,
CIDEB, MAP3K4-AS1, IFI27L1, SERTAD4, ENSG00000279259, ENSG00000257376, ORC2, SDK1, ENSG00000260188, ENSG00000280417, EIF3H, ENSG00000250740, ENSG00000256917, RRN3P1, SKIC2, RPL37P14, ZNF684, STK32C, KRT80, SULT4A1, ENSG00000271253, TMX1, ADPRM, ENSG00000266486, USP3-AS1,
PDSS1, LOC124903372, PPCDC, RNY3P12, LINC02064, ENSG00000237308, EMG1, TOP2A, KTN1, ENSG00000272660, POLK, GABARAPL1, MIR3665, AKR1B1, NCBP1, AC079305.3, MRC1, CCNT2, TRIM62, ENSG00000111780, CCDC148, ZNF175, GATAD2A, ARNT2, TPCN2,
LINC03126, RNU6-288P, ICE2, ELAVL2, RPRD2, AC091588.1, NT5C3A, ENSG00000236380, ATXN7, AL359745.1, POMT2, RPS15AP36, RPL36AP46, AC132192.1, AP000350.5, AC087242.1, GFM2, ENSG00000281566, KITLG, OTUD7A, DUS4L, RPF2, FMNL2, LBHD1, COL6A1,
SPCS3-AS1, PSPC1, ERCC5, PTH1R, AC011473.1, IL32, CDYL-AS1, ZNF79, ENSG00000227036, ENSG00000283352, MED20, AL135878.1, GIT2, LGMN, ENSG00000248795, PIWIL2, PPP1R3D, ENSG00000228327, BRINP3-DT, ARFGAP1, REDIC1, AP000962.1, AEN, RNF187, CZIB-DT,
ENSG00000223797, TGFBR3, CBY1P1, RBISP4, HBS1L, SNHG10, GTPBP4, AL096869.3, HNRNPA0, DENND1C, FAM234B, MRTFB, CNTRL, USP30, ATXN2L, ADGRE3, GACAT1, ENSG00000270560, RHOA, ENSG00000123870, ENSG00000137843, ENSG00000258694, WNK1, REPS1, ATG4C,
PLCH2, AC243571.2, ENSG00000227436, TBC1D8, TBC1D5, SCG2, ZNF554, HMGCR, ENSG00000250354, LUARIS, SNORA10, ARHGEF37, AL031651.1, GPC1, NFE2L2, KCNJ6, ZNF234, NOL11, CCDC146, DDX1, ENSG00000260806, AL138478.1, ATP2C2, VENTXP2, ZBTB4,
RNU6-563P, RNU6-62P, KRTAP1-1, ZCCHC9, SAV1, GAL3ST1, ENSG00000215482, RN7SL785P, ENSG00000237947, TXLNG, PARL, OR1L6, DHX34, ABLIM1, PRKAR2A, IFRD2, MINK1, ICA1L, AC002470.1, ENSG00000223968, DIO3OS, SGK3, RPS8P5, AC011815.2, RN7SL174P,
DHCR24, SLC20A2, RLN1, DAPK2, ENSG00000279114, AP001619.1, DDAH1, PDCD2, CDC42EP3, AQP11, OXR1, ENSG00000180172, ZNF383, AL159972.1, TMEM183AP4, ENSG00000233548, WASH3P, DYNC1LI2, GDE1, KCNAB2, CRYBG1, TMCC1-DT, ENSG00000241439, RNU6-1244P, ADD1,
TRMT10C, WLS, QRSL1P3, COLEC12, AL139286.2, INPP5D, UBN2, CDK20, RARRES1, RNA5SP530, RAET1E-AS1, MBTPS2, NDUFB4P1, RPL27A, COL26A1, EBF1, HSPA1A, SRSF5, ENSG00000221879, ENSG00000280069, LOC101929566, ADAT1, RDH10-AS1, RAB2A, GPBP1,
PKMP3, FBXW10B, ENSG00000259467, ENSG00000255508, B4GALNT3, IGLV3-27, SNORA13, DNM1P47, MTMR10, ZNF25, ZCCHC10, ENSG00000262651, VPS37A, BCL2L11, NBDY, TWF1, ENSG00000227492, GARS1, ZNF460, ENSG00000249843, PTGFRN, DUT-AS1, ENSG00000242598, NEFM, RSPH14,
ZDHHC16, ENSG00000236681, ENSG00000226419, AKR7A2, FBXO5, VOPP1, PTDSS2, MED23, VPS41, ENSG00000256350, ENSG00000280530, PDP1, AP005202.2, ENSG00000228481, ENSG00000254762, PSMG2, AC002347.2, CDCA7L, ENSG00000276116, GSN, ENSG00000249421, RPAP3, AL391069.3, MX1, ZNF644,
DAP3, FTX, CENPI, TCF25, GTF2I, NKAIN4, C14orf119, FGFRL1, LEMD1, PMEL, LINC02318, ZZEF1, FRMPD2, FOXD1, AC034229.1, ENSG00000277041, CRY2, OR52B5P, PARP11, RNA5SP450, ITSN2, ENSG00000231245, TTC12-DT, RPGRIP1, H2BC15,
ARMH1, RPL36P6, ACTA2-AS1, PIGS, IL15, TCF4, CDKL3, CTTNBP2, CUL5, SNRNP27, RPL31P14, ENSG00000228903, RFPL2, PCDH7, CSRNP2, CATSPERE, RPL21P21, LOC100128993, FBXW7, METTL22, RGL2, GSTA4, ATG4B, AGTR1, RNF40,
SRRT, NLGN1, ISY1-RAB43, RNU6-7, FAM184A, PRMT1, PEX26, ORMDL1, UBA52, ENSG00000247324, NGLY1, PBRM1, IGLV1-47, SNAP47, CYP2T3P, GSN-AS1, TPM1, RNU4ATAC, ATP6V1FP2, RLIG1P1, DNAH10, FBXO16, CTNNA1, GLT8D2, AL137802.1,
SLX4IP, PPP1R26P1, KLF11, INO80B-WBP1, RMDN2, NTHL1, JRK, LRR1, ENSG00000255376, CDC14B, MORC2, CALM2, LOC124900383, H2BC27P, RNU6-726P, MYCBP, DENND11, DHRS7B, SNORD58A, CSNK1E, AC093788.1, POLD3, DIP2C, CT83, MIR4676,
PRCD, TMEM74, APAF1, SFI1, RAD51AP1, STAG3L4, TENT5B, RAB37, SPRED2, XTBD1, ARID1B, RN7SL732P, RNU6-715P, CCL13, RPL17P44, GOLM1, COL14A1, LOC105374428, CYLD-AS2, CCDC150, GK5, PAFAH1B1, MAFG, AC010542.2, LINGO2,
AC013394.1, METTL9, AL137246.1, OCRL, RAPGEF1, MIR548AL, PEX12, RIBC1, THBS4-AS1, ENSG00000224948, LOC124904642, ENSG00000186854, MBD5, ENSG00000230521, ZNF768, RNF169, SAP30L, FAM217B, NT5DC1, POGZ, ENSG00000181355, RCOR3, GNL1, PGBD1, SLC24A4,
IKZF2, RDH11, ENSG00000239210, RELA, ETS1, ZNF573, FIRRM, NOC3L, ITPR1, BRINP3, RIC8B, ANO9, ENSG00000180867, ENSG00000255513, AC068205.2, AL034376.2, LARS2, PTBP1, ARHGAP23, ST13P9, CHRNA5, SNORD59A, CACNA2D3, JAK1, GALNT3,
KDM3A, NIPA2, COA4, PNN, RNA5SP263, CABP2, DYNC1I2, LONP2, NTMT1, DLG2, CHKB, ZNF227, ABCC12, ERLEC1, ENSG00000254274, ENSG00000270382, PRR14L, KDM3B, RS1, INPP5F, C11orf96, EPHA5, CCDC47, LY6H, NEDD4L,
MAP2K5, WFDC3, RNU6-1006P, ZNF473, PPFIA2, INTS11, AC124057.1, TRPM1, GS1-24F4.2, B4GALT4, ATP5MC1, MYLK, RN7SL484P, ARPIN, ENSG00000172974, PLA2G6, ENSG00000272299, ENSG00000277881, SNX30-DT, AC087501.3, MALT1, GCHFR, RN7SL612P, AP001005.3, LRRC7-AS1,
ATP5F1A, ENSG00000275386, TAF2, ZNHIT2, AJ006995.1, RPS15P1, PFDN4, CIBAR1, EFCAB3, MYL4, SHANK1, DGAT2L6, PNPT1, AC006369.2, PASK, EDIL3-DT, COPS2, ENSG00000177803, PTPN2, FAM218A, ENSG00000238287, C6, CREB1, RABGAP1L, AL355076.2,
SLC36A4, SNAP25, ERLIN2, TRH, DLG5, IGLV6-57, PPP1R1AP1, TAF13, ENSG00000253560, SUPT5H, LOC100506235, DRG1, ENSG00000234382, MSL1, COX7C, ENSG00000271380, CCDC60, ATP6V1A, ENSG00000279691, ENSG00000217783, TARS2, ENSG00000230641, ENSG00000233825, MT1P3, FPGT,
HECTD4, CARNMT1, MSL3P1, AC010999.1, ENSG00000232608, KLHL27, RN7SKP46, RNA5SP425, ARHGDIB, RPS27, ENSG00000239941, PAF1, AC007610.2, SCAF11, ENSG00000234690, CDH13-AS2, ENSG00000236200, DLX6, SMIM10, POLR2H, SUN3, GTF2IP12, UBE2D2, ERLNC1, PKP4-AS1,
TNFAIP1, PCBD2, TRBV20-1, EDIL3, RARS2, MRPS15P1, LINC03152, SH3TC1, ENSG00000268401, AC066595.1, ADGRF1, MTNR1B, IGHD3-10, SLC2A1, CLU, DACT1, NELL1, SLC16A7, ENSG00000262879, PSAP, ENSG00000243781, PCED1B, TYW1B, RNF34, COQ6,
VSTM5, ENSG00000224662, ENSG00000249514, LOC100419654, IGHD4-11, HPRT1, COQ8B, ENSG00000225832, TMC4, BOLA2P2, ENSG00000235738, KMT2C, ENSG00000230946, CDC45, TRAM1, MYL2, POLR3A, SLC26A2, PARP2, UBE2D3, TCF7L1, ENSG00000261886, PIP5K1B, WASF1P1, SLC35A3,
TMEM260, MIR8052, INPP4A, MAK, AC016396.2, GLMP, PPP1R15A, ARK2C, DHRS1, DDX11-AS1, SORT1, STIMATE-MUSTN1, OSBPL10, ATP23, GKN2, VPS33B-DT, CHD3, GTF3C5, PCNT, FBXO39, WFDC1, ENSG00000233594, RPS23P10, ENSG00000255234, SSX2IP,
RNU6-143P, MEF2A, FEN1, RNASEH2B, HSD17B1-AS1, MXI1, SEC23A, ASCC1, AL157762.1, LOC729141, LOC401957, ENSG00000242094, ENSG00000236121, ZNF530, LINC02284, THUMPD2, ZNF76, SRP19, OSGEPL1, IGF1R, ELMOD3, AC087241.4, SLC9B1, CZIB, ENSG00000250346
